Organism: Candida albicans SC5314
Source: Gene Ontology annotations
Aspect: biological process
Evidence codes: IBA biological aspect of ancestor

Genes annotated directly (2):
- SAR1 (Arf family GTPase): involved in, IBA
- SEC12 (Sec12p): involved in, IBA

GO term: COPII vesicle coat assembly
The addition of COPII proteins and adaptor proteins to ER membranes during the formation of transport vesicles, forming a vesicle coat.
Identifier: GO:0048208
Synonyms: COPII coating of ER-derived vesicle; COPII vesicle coat formation; COPII vesicle coating
Parent terms: is a vesicle coat assembly; is a protein-containing complex assembly; part of COPII-coated vesicle budding
